Organism: Rattus norvegicus
Source: Rat Genome Database disease ontology annotations
Evidence codes: ISO sequence orthology

Genes annotated directly (1):
- Vps11 (VPS11 core subunit of CORVET and HOPS complexes): ISO from OMIM; ISO from ClinVar PMID:25741868

Disease: dystonia 32
A dystonia characterized by onset of symptoms in adulthood, sustained or intermittent muscle contractions causing abnormal movements or posturing. The disorder is slowly progressive with eventual generalized involvement of the limbs, trunk, neck, and larynx, resulting in dysarthria and dysphagia. Brain imaging may show abnormalities in the basal ganglia that has material basis in homozygous mutation in the VPS11 gene on chromosome 11q23.
Identifier: DOID:0060939
Synonyms: DYT32
Parent terms: is a autosomal recessive disease; is a dystonia
